# Optic Disk Drusen

Organism: Homo sapiens
Source: Harmonizome dataset HuGE Navigator Gene-Phenotype Associations
Set type: phenotype
Association: gene-phenotype associations by automated GWAS curation
Measurement: genetic association by text-mining

Genes (11):
- ABCA1 (ATP binding cassette subfamily A member 1)
- APOE (apolipoprotein E)
- ARMS2 (age-related maculopathy susceptibility 2)
- C2 (complement C2)
- C3 (complement C3)
- CETP (cholesteryl ester transfer protein)
- CFB (complement factor B)
- CFH (complement factor H)
- CFI (complement factor I)
- HTRA1 (HtrA serine peptidase 1)
- LIPC (lipase C, hepatic type)
